Organism: Homo sapiens
Source: Enrichr library Rare Diseases AutoRIF Gene Lists
Set type: genes associated with a disease
Resource: https://amp.pharm.mssm.edu/geneshot/

Genes (13):
ZMYM2 SIX5 LMNA CAST SIX6 KCNQ4 OTX2 SIX1 EYA1 SOBP NXF1 MYO7A NFX1

Gene list: Branchiootorenal syndrome
